# negative regulation of heart rate

Organism: Mus musculus
Source: Gene Ontology annotations
Aspect: biological process
Evidence codes: IBA biological aspect of ancestor; IEA electronic annotation; IMP mutant phenotype; ISO sequence orthology; ISS sequence or structural similarity

Any process that stops, prevents or reduces the frequency or rate of heart contraction.

Genes annotated directly (9):
- Agtr2 (angiotensin II receptor, type 2): involved in, IMP PMID:9449684
- Pln (phospholamban): involved in, IBA; IEA; ISO
- Fkbp1b (FK506 binding protein 1b): involved in, IMP PMID:12837242
- Spx (spexin hormone): involved in, ISS; ISO
- Uts2 (urotensin 2): involved in, ISO; IEA
- Sptbn4 (spectrin beta, non-erythrocytic 4): acts upstream of or within, IMP PMID:20877009
- Npff (neuropeptide FF-amide peptide precursor): involved in, ISO; IEA
- Gjd3 (gap junction protein, delta 3): involved in, IMP PMID:16571663
- Sri (sorcin): involved in, IEA; ISO

Genes annotated directly: involved in, ISO (4):
- Pik3r1 (phosphoinositide-3-kinase regulatory subunit 1)
- Tac1 (tachykinin 1)
- Tnf (tumor necrosis factor)
- Trpv1 (transient receptor potential cation channel, subfamily V, member 1)

Further genes annotated to more specific terms (2):
- Adra1a (adrenergic receptor, alpha 1a)
- Chrm3 (cholinergic receptor, muscarinic 3, cardiac)

Identifier: GO:0010459
Parent terms: is a regulation of heart rate; is a negative regulation of heart contraction
Child terms with annotated genes: negative regulation of heart rate involved in baroreceptor response to increased systemic arterial blood pressure (1); negative regulation of heart rate by acetylcholine (1)
